# Schopf-Schulz-Passarge syndrome

Organism: Homo sapiens
Source: Rat Genome Database disease ontology annotations
Evidence codes: EXP inferred from experiment; IAGP association of genotype and phenotype

An ectodermal dysplasia characterized by multiple eyelid apocrine hidrocystomas, palmoplantar keratoderma, hypotrichosis, hypodontia and nail dystrophy that has material basis in homozygous or compound heterozygous mutation in the WNT10A gene on chromosome 2q35.

Genes annotated directly (1):
- WNT10A (Wnt family member 10A): EXP from CTD; IAGP from ClinVar; IAGP from OMIM; 15 more

Identifier: DOID:0111647
Synonyms: eccrine tumors-ectodermal dysplasia; eccrine tumors with ectodermal dysplasia; keratosis palmoplantaris-cystic eyelids-hypodontia-hypotrichosis syndrome; keratosis palmoplantaris with cystic eyelids, hypodontia, and hypotrichosis; palmoplantar hyperkeratosis-cystic eyelids-hypodontia-hypotrichosis syndrome; palmoplantar keratoderma-cystic eyelids-hypodontia-hypotrichosis syndrome
Parent terms: is a autosomal dominant disease; is a anodontia; is a ectodermal dysplasia; is a eyelid benign neoplasm; is a palmoplantar keratosis; is a hypotrichosis
